microRNA set: gamma-catenin binding (GO:0045295)
Species: Mus musculus
Database: miEAA, GO Annotations indirect mature

microRNAs (51):
mmu-let-7a-5p, mmu-miR-344e-3p, mmu-miR-362-5p, mmu-miR-703, mmu-miR-98-5p, mmu-miR-692, mmu-miR-362-3p, mmu-miR-155-5p, mmu-miR-669f-3p, mmu-miR-129-5p, mmu-miR-344d-3p, mmu-let-7f-5p, mmu-miR-30e-5p, mmu-miR-297c-5p, mmu-miR-467f, mmu-miR-3572-3p, mmu-miR-143-5p, mmu-miR-297a-5p, mmu-miR-26b-5p, mmu-miR-210-3p, mmu-miR-3965, mmu-let-7g-5p, mmu-miR-129-1-3p, mmu-miR-532-3p, mmu-let-7c-5p,
mmu-miR-1896, mmu-miR-223-3p, mmu-miR-410-3p, mmu-miR-670-5p, mmu-let-7e-5p, mmu-miR-329-3p, mmu-miR-3064-5p, mmu-miR-466f-3p, mmu-let-7d-5p, mmu-miR-3971, mmu-let-7i-5p, mmu-miR-3085-3p, mmu-miR-449a-5p, mmu-miR-297b-5p, mmu-miR-425-5p, mmu-miR-202-3p, mmu-miR-1961, mmu-miR-466i-3p, mmu-let-7b-5p, mmu-miR-669b-5p, mmu-miR-124-3p, mmu-miR-128-3p, mmu-miR-124-5p, mmu-miR-129-2-3p, mmu-miR-17-5p,
mmu-miR-26a-5p
